nephron tubule morphogenesis (GO:0072078)
Danio rerio, FishEnrichr library GO Biological Process GeneRIF Predicted zscore

Set type: genes predicted for the term from their co-expression with genes already linked to it

Genes (81):
dvl2, grhl3, ccnb2, micall2b, sall4, tjp3, hcfc1a, cdt1, tmprss4a, her1, ccne1, fgfr1a, cyp26a1, lft1, ctnnb2, gdf3, ippk, ncaph, ctnna1, cert1a, grhl1, ddx39ab, cnot8, foxc1b, krt8,
pak4, prmt6, micall2a, wnt3a, tdgf1, ncapd2, ctcf, pou5f3, esco2, chd7, tnpo2a, bmb, elavl1a, mid1ip1l, jmjd6, plk1, elovl7b, smad5, ror2, anln, aurka, mkks, lnx2b, jupa, fbl,
ctsba, ccnb1, cyp11a1.1, urb2, rac1a, mylipa, uhrf1, sox19b, foxh1, sass6, prpf8, nucleolin, snai1a, crabp2b, llgl1, hdac1, buc, vangl2, pip5k1aa, cdh1, kif11, gspt1l, dtl, pard6gb, racgap1,
dnmt1, caprin2, lmo7b, has2, lpar2b, slc16a3b
